# Leukemia_Langer08_174genes

Organism: Homo sapiens
Source: GeneSigDB
Tissue: Leukemia
Study organism: Human
Platform: affy_U133Plus2
Source paper: PMID 18378853, TableS11

Table S1 Probe sets in the BAALC signature that are overexpressed in the high BAALC group

Genes (133):
ABCB1, AC004381.6, AC026703.1, ACY3, AGPAT5, AKAP11, ALS2, AMY1C, ASS1, B4GALT6, BAALC, BLZF1, C1QTNF4, C2CD2, CABLES1, CALHM6, CALHM6-AS1, CAMK2G, CARINH, CBX2, CD200, CD34, CD7, CEP43, CEP68,
CHST12, CREBZF, CRHBP, CRYGD, CRYZL1, CTSC, DENND11, DEXI, DIPK1B, EEF1AKMT2, EGFL7, EIF3H, ELK4, EVL, FAM168A, FXYD5, FZD6, GNG7, GOLGA1, GPR174, GRAP, HEXA, HGF, HLA-DOA, HNRNPD,
HOMER2, ITGA4, ITGA6, ITM2A, ITM2C, ITPR1, JUP, KCNH8, KIT, KLHL6, KMT2A, LEPROTL1, LRRC70, MACIR, MAX, MDM4, MDN1, MN1, MOV10, MRTFB, N4BP2L2, NACA, NAPB, NCBP1, NHLRC3,
NPR3, OGA, ORMDL3, PAPOLA, PHC3, PLAGL1, PLCB1, PLEKHA5, PM20D2, PPP6R2, PROM1, PRR5L, PSMB2, RAB11FIP3, RAD50, RAI1, RAVER2, RBBP4, RBM15, RBM25, RIF1, RNF114, RNF125, RP11-251M1.1, RP11-511P7.2,
RP11-738E22.2, RPS15A, RTCA, S100Z, SDHA, SIPA1L3, SLA2, SNORD60, SORL1, SPAG16, SPARC, STAP1, STARD9, STK38L, STN1, STRBP, TAMM41, TBC1D2B, TMEM41B, TRAF5, TSC22D1, TSLIG1, TSPAN13, U66061.31, UBE3C,
UMODL1, UPF2, VGLL4, WDR33, ZBED10P, ZNF550, ZNF710, ZSCAN30
